Structure: whole organism (part 17 of 26)
Species: Danio rerio
Database: Alliance of Genome Resources curated wild-type expression
Description: Anatomical structure that is an individual member of Danio rerio.
Identifier: ZFA:0001094
Synonyms: multi-cellular organism
Parent terms: is a anatomical structure
Child terms with annotated genes: male organism (1486); female organism (1711); compound organ (8916); embryonic structure (3546); organism subdivision (6641); anatomical system (9646); portion of organism substance (351); cell (3033)
Aspect: zebrafish anatomy
Further genes annotated only to more specific terms: 4514

Genes expressed here, continued:
- ctdsp1: (Cleavage:16-cell, RNA in situ); (Blastula:512-cell, RNA in situ); 32 more
- syngap1a: (Blastula:512-cell, RT-PCR) PMID:25882707; (Segmentation:1-4 somites, RT-PCR) PMID:25882707; 42 more
- nit1 (nitrilase 1): (Hatching:Long-pec, RNA in situ); (Pharyngula:Prim-15, RNA in situ); 33 more
- crim1: (Segmentation:20-25 somites, RT-PCR) PMID:16524703; (Cleavage:16-cell, RNA in situ) PMID:16524703; 25 more
- trappc11: (Pharyngula:Prim-5, RNA in situ); (Pharyngula:Prim-15, RNA in situ); 34 more
- cnga1b: (Larval:Protruding-mouth, RT-PCR) PMID:40429749
- ddc (dopa decarboxylase): (Pharyngula:High-pec, RT-PCR) PMID:23940784; (Segmentation:1-4 somites, RT-PCR) PMID:23940784; 44 more
- sec61a1b: (Blastula:Sphere, RT-PCR) PMID:27235108
- fmnl2a: (Gastrula:Germ-ring, RT-PCR) PMID:23072729; (Cleavage:16-cell, RT-PCR) PMID:23072729; 33 more
- spon1b: (Segmentation:10-13 somites, RT-PCR) PMID:22768035; (Segmentation:5-9 somites, RT-PCR) PMID:22768035; 16 more
- ezrb: (Gastrula:75%-epiboly, RNA in situ) PMID:16638810; (Segmentation:5-9 somites, RT-PCR) PMID:38563525; 10 more
- adgrf3b (adhesion G protein-coupled receptor F3b): (Pharyngula:High-pec, RT-PCR) PMID:25715737; (Gastrula:Shield, RT-PCR) PMID:25715737; 37 more
- hsf4: (Larval:Protruding-mouth, western) PMID:23507146; (Adult, western) PMID:28981088; 4 more
- dctn5: (Segmentation:5-9 somites, RNA in situ); (Cleavage:16-cell, RNA in situ); 32 more
- wdr36 (WD repeat domain 36): (Hatching:Long-pec, RT-PCR) PMID:18469340; (Larval:Days 7-13, RT-PCR) PMID:18469340; 1 more
- wnt2ba: (Gastrula:Shield, RT-PCR) PMID:21911385; (Pharyngula:Prim-5, RT-PCR) PMID:21911385
- klhl13: (Larval:Protruding-mouth, RT-PCR) PMID:41159445
- fam234b: (Gastrula:Germ-ring, RNA in situ); (Pharyngula:Prim-5, RNA in situ); 32 more
- mhc1zda: (Adult, RT-PCR) PMID:24287892
- klf3: (Cleavage:8-cell, RNA in situ) PMID:26015096; (Blastula:1k-cell, RNA in situ) PMID:26015096; 1 more
- fgf21: (Pharyngula:Prim-15, RT-PCR) PMID:16612391; (Segmentation:20-25 somites, RT-PCR) PMID:16612391; 7 more
- gulp1a: (Pharyngula:Prim-15, RNA in situ); (Pharyngula:Prim-25, RNA in situ)
- bbs2: (Blastula:Dome, RNA in situ) PMID:16399798; (Blastula:1k-cell, RNA in situ) PMID:16399798; 28 more
- snrpg (small nuclear ribonucleoprotein polypeptide G): (Pharyngula:Prim-25, RNA in situ); (Segmentation:1-4 somites, RNA in situ); 32 more
- dnajc2: (Gastrula:Bud, RNA in situ); (Gastrula:50%-epiboly, RNA in situ); 4 more
- rln1: (Hatching:Long-pec, RT-PCR) PMID:22671140; (Blastula:Sphere, RT-PCR) PMID:22671140; 5 more
- gria3b: (Gastrula:75%-epiboly, RT-PCR) PMID:16887104; (Blastula:Oblong, RT-PCR) PMID:16887104; 40 more
- pklr: (Pharyngula:Prim-5, RT-PCR) PMID:38803914; (Larval:Day 6, RT-PCR) PMID:37575969; 6 more
- im:7160358: (Blastula:128-cell, RNA in situ); (Cleavage:32-cell, RNA in situ); 32 more
- csnk1e (casein kinase 1, epsilon): (Pharyngula:Prim-5, RT-PCR) PMID:18064361; (Segmentation:14-19 somites, RT-PCR) PMID:18064361; 14 more
- gli1: (Pharyngula:Prim-5, RT-PCR) PMID:28777795; (Pharyngula:Prim-5, RT-PCR) PMID:30329080; 9 more
- ogfod1: (Segmentation:26+ somites, RNA in situ); (Blastula:30%-epiboly, RNA in situ); 32 more
- pou3f3a: (Segmentation:5-9 somites, northern) PMID:9016656; (Segmentation:20-25 somites, northern) PMID:9016656; 18 more
- foxp1b: (Pharyngula:Prim-5, RT-PCR) PMID:17876603; (Segmentation:26+ somites, RT-PCR) PMID:17876603; 34 more
- nckap1l: (Hatching:Long-pec, RT-PCR) PMID:32766723
- qdprb.1: (Segmentation:26+ somites, RNA in situ); (Blastula:1k-cell, RNA in situ); 33 more
- npc1: (Larval:Day 5, RT-PCR) PMID:21576600; (Gastrula:Shield, RT-PCR) PMID:23010472; 52 more
- nrarpa: (Larval:Protruding-mouth, RT-PCR) PMID:25294789; (Larval:Day 5, RT-PCR) PMID:25294789; 1 more
- bace1: (Pharyngula:High-pec, RT-PCR) PMID:23406323; (Hatching:Pec-fin, RT-PCR) PMID:23406323; 14 more
- atp2a2a (ATPase sarcoplasmic/endoplasmic reticulum Ca2+ transporting 2a): (Segmentation:14-19 somites, RNA in situ); (Blastula:Oblong, RNA in situ); 44 more
- nol10: (Zygote:1-cell, RNA in situ); (Blastula:Sphere, RNA in situ); 32 more
- cops6: (Blastula:Dome, RNA in situ); (Cleavage:2-cell, RNA in situ); 42 more
- trpc4a: (Adult, RT-PCR) PMID:23943873
- mlxipl: (Larval:Days 7-13, RT-PCR) PMID:28132765
- eprs1: (Larval:Day 4, RT-PCR) PMID:34172899; (Larval:Protruding-mouth, RT-PCR) PMID:34172899
- e2f6: (Segmentation:1-4 somites, RNA in situ); (Cleavage:4-cell, RNA in situ); 32 more
- pappa2: (Blastula:Oblong, RT-PCR) PMID:25236600; (Larval:Protruding-mouth, RT-PCR) PMID:25236600; 24 more
- tbl2 (transducin beta like 2): (Cleavage:32-cell, RNA in situ); (Segmentation:20-25 somites, RNA in situ); 32 more
- hspd1 (heat shock protein family D (Hsp60) member 1): (Pharyngula:Prim-5, RT-PCR) PMID:35222539; (Larval:Day 5, RT-PCR) PMID:42403019; 28 more
- pcdh1a: (Segmentation:5-9 somites, RT-PCR) PMID:22001682; (Pharyngula:Prim-5, RT-PCR) PMID:22001682; 15 more
- hsd3b7: (Pharyngula:Prim-5, RT-PCR) PMID:16999953
- lmx1a (LIM homeobox transcription factor 1, alpha): (Segmentation:26+ somites, RT-PCR) PMID:26095893; (Hatching:Pec-fin, RT-PCR) PMID:26095893; 8 more
- her11: (Cleavage:4-cell, RT-PCR) PMID:15590746
- ptger3: (Gastrula:Shield, RNA in situ) PMID:28254818
- otop1: (Blastula:Sphere, RNA in situ) PMID:20423468; (Hatching:Long-pec, RT-PCR) PMID:24176858
- linc.alien: (Segmentation:5-9 somites, RT-PCR) PMID:25739401; (Pharyngula:Prim-5, RT-PCR) PMID:25739401; 3 more
- ndufa7: (Zygote:1-cell, RNA in situ) PMID:32989924
- rps2: (Segmentation:20-25 somites, RNA in situ); (Segmentation:5-9 somites, RNA in situ); 32 more
- camk1gb: (Larval:Protruding-mouth, RT-PCR) PMID:40429749; (Pharyngula:Prim-5, RT-PCR) PMID:25294025
- cyp2p6: (Pharyngula:Prim-25, RT-PCR) PMID:17157820
- arrb1 (arrestin, beta 1): (Hatching:Long-pec, RT-PCR) PMID:28554511; (Larval:Protruding-mouth, RT-PCR) PMID:28554511; 1 more
- fus: (Larval:Day 5, RT-PCR) PMID:40049660; (Larval:Day 5, RT-PCR) PMID:27898262; 11 more
- lmbr1l: (Gastrula:90%-epiboly, RNA in situ); (Gastrula:50%-epiboly, RNA in situ); 4 more
- pbx3b: (Cleavage:4-cell, RNA in situ); (Gastrula:Shield, RNA in situ); 34 more
- fev: (Segmentation:10-13 somites, western) PMID:32231307
- adh5: (Pharyngula:Prim-25, RNA in situ); (Segmentation:1-4 somites, RNA in situ); 30 more
- mir9-2: (Pharyngula:Prim-5, expression assay) PMID:26673698; (Segmentation:20-25 somites, expression assay) PMID:26673698; 5 more
- ahcyl1: (Cleavage:4-cell, RT-PCR) PMID:16754674; (Segmentation:1-4 somites, RT-PCR) PMID:16754674; 27 more
- hmgn1b: (Cleavage:2-cell, RNA in situ); (Segmentation:14-19 somites, RNA in situ); 35 more
- bmp3 (bone morphogenetic protein 3): (Pharyngula:Prim-15, RT-PCR) PMID:25328556; (Pharyngula:Prim-5, RT-PCR) PMID:25328556; 30 more
- ugt1b7: (Adult, RT-PCR) PMID:24728488
- gucy1b1: (Adult, RT-PCR) PMID:33716783
- camk2b1: (Hatching:Long-pec, RT-PCR) PMID:25047640; (Blastula:512-cell, RNA in situ) PMID:17103413; 6 more
- ctrl: (Larval:Protruding-mouth, RT-PCR) PMID:33725575; (Hatching:Long-pec, RT-PCR) PMID:27142762
- cdc14b: (Blastula:512-cell, RT-PCR) PMID:21177342; (Cleavage:8-cell, RT-PCR) PMID:21177342; 15 more
- krt15: (Larval:Day 5, RNA-seq) PMID:40649845; (Juvenile:Days 30-44, RNA-seq) PMID:40649845
- s100v2: (Gastrula:Bud, RT-PCR) PMID:31546038; (Larval:Protruding-mouth, RT-PCR) PMID:31546038; 2 more
- atad3: (Larval:Protruding-mouth, RT-PCR) PMID:40234890; (Larval:Day 5, RT-PCR) PMID:40234890
- ly96: (Larval:Day 6, RT-PCR) PMID:33472906
- robo4: (Hatching:Long-pec, RT-PCR) PMID:31711643; (Pharyngula:Prim-5, RT-PCR) PMID:15849270
- hs2st1a: (Pharyngula:Prim-25, RNA in situ) PMID:17195182; (Hatching:Long-pec, RNA in situ) PMID:17195182; 3 more
- med28 (mediator complex subunit 28): (Hatching:Long-pec, RNA in situ); (Cleavage:16-cell, RNA in situ); 32 more
- cyp4v2b: (Juvenile:Days 30-44, RT-PCR) PMID:35616930; (Larval:Day 4, RT-PCR) PMID:27716579; 2 more
- parapinopsinb: (Juvenile:Days 30-44, RNA-seq) PMID:40649845
- rerea: (Blastula:30%-epiboly, RNA in situ) PMID:17576618; (Gastrula:Shield, RNA in situ) PMID:17576618; 5 more
- cfi: (Larval:Days 7-13, RT-PCR) PMID:36948605; (Adult, RT-PCR) PMID:21575170; 1 more
- ompb: (Hatching:Long-pec, RT-PCR) PMID:19797250; (Hatching:Long-pec, RT-PCR) PMID:35226401; 1 more
- frem1b: (Larval:Protruding-mouth, RT-PCR) PMID:18816440; (Adult, RT-PCR) PMID:18816440
- tsnax: (Segmentation:26+ somites, RNA in situ); (Cleavage:16-cell, RNA in situ); 32 more
- rerg (RAS-like, estrogen-regulated, growth inhibitor): (Hatching:Long-pec, expression assay) PMID:29213239
- st3gal1l2: (Segmentation:14-19 somites, RNA in situ) PMID:25534026; (Segmentation:5-9 somites, RNA in situ) PMID:25534026; 1 more
- rabggta: (Adult, RT-PCR) PMID:23639161
- cct8: (Larval:Day 5, RT-PCR) PMID:19858493
- dnah6: (Zygote:1-cell, RNA in situ) PMID:26918822; (Blastula:1k-cell, RNA in situ) PMID:26918822; 2 more
- tax1bp1b: (Segmentation:5-9 somites, RNA in situ); (Segmentation:10-13 somites, RNA in situ); 15 more
- oxtrb: (Pharyngula:Prim-5, RT-PCR) PMID:21104292; (Larval:Protruding-mouth, RT-PCR) PMID:21104292; 6 more
- trmt61a: (Segmentation:10-13 somites, RNA in situ); (Segmentation:5-9 somites, RNA in situ); 1 more
- bicd2b: (Larval:Day 4, RNA in situ) PMID:41102520; (Pharyngula:Prim-5, RT-PCR) PMID:41102520; 17 more
- crbn: (Segmentation:20-25 somites, RNA in situ); (Blastula:256-cell, RNA in situ); 32 more
- csnk2b: (Pharyngula:Prim-5, RNA in situ); (Cleavage:8-cell, RNA in situ); 32 more
- gb:am422109: (Blastula:Sphere, RT-PCR) PMID:17490614
- fam76b: (Segmentation:5-9 somites, RT-PCR) PMID:37838209; (Segmentation:10-13 somites, RT-PCR) PMID:37838209; 19 more
- lsm14aa: (Pharyngula:Prim-5, RNA in situ); (Blastula:Dome, RNA in situ); 32 more
- grinaa: (Gastrula:Shield, RNA in situ) PMID:31171717; (Segmentation:5-9 somites, RNA in situ) PMID:31171717
- zgc:113274: (Blastula:High, RNA in situ); (Gastrula:50%-epiboly, RNA in situ); 32 more
- phox2bb: (Pharyngula:Prim-5, RT-PCR) PMID:25717236; (Pharyngula:Prim-5, RNA in situ) PMID:28263972
- chst14: (Cleavage:2-cell, RNA in situ) PMID:25793894
- ik: (Pharyngula:Prim-25, RT-PCR) PMID:33789631; (Larval:Day 4, RT-PCR) PMID:33789631
- trip12: (Gastrula:Shield, RNA in situ); (Segmentation:20-25 somites, RNA in situ); 15 more
- glulc: (Larval:Day 4, RT-PCR) PMID:30199544; (Pharyngula:Prim-5, RT-PCR) PMID:30199544
- crabp2b: (Hatching:Long-pec, RT-PCR) PMID:22619388; (Segmentation:1-4 somites, RNA in situ) PMID:22619388; 11 more
- stat5b: (Hatching:Long-pec, RNA in situ); (Cleavage:64-cell, RNA in situ); 65 more
- zgc:113377: (Hatching:Pec-fin, RNA in situ); (Segmentation:10-13 somites, RNA in situ); 32 more
- trim35-36: (Gastrula:Bud, RNA in situ); (Blastula:1k-cell, RNA in situ); 32 more
- stimate: (Hatching:Long-pec, RNA in situ); (Zygote:1-cell, RNA in situ); 32 more
- dnaaf9: (Segmentation:14-19 somites, RT-PCR) PMID:42029186; (Zygote:1-cell, RT-PCR) PMID:42029186; 13 more
- ftr84: (Gastrula:Germ-ring, RT-PCR) PMID:28461211; (Cleavage:4-cell, RT-PCR) PMID:28461211; 33 more
- pitpnaa: (Larval:Day 4, RT-PCR) PMID:33221436; (Larval:Day 4, western) PMID:33221436; 1 more
- plac8.1: (Gastrula:Shield, RNA in situ) PMID:24691442; (Cleavage:8-cell, RNA in situ) PMID:24691442
- lrp2a: (Hatching:Long-pec, RT-PCR) PMID:16638803; (Hatching:Long-pec, western) PMID:16638803
- neo1a: (Hatching:Long-pec, RT-PCR) PMID:12351191; (Hatching:Long-pec, RT-PCR) PMID:19416841; 15 more
- si:ch211-195h23.3: (Gastrula:Shield, RT-PCR) PMID:19699229; (Larval:Day 5, RT-PCR) PMID:19699229; 8 more
- kdm2bb: (Segmentation:5-9 somites, RNA in situ); (Gastrula:90%-epiboly, RNA in situ); 8 more
- drd4b: (Cleavage:2-cell, RT-PCR) PMID:29377542; (Gastrula:Germ-ring, RT-PCR) PMID:29377542; 35 more
- zgc:85777: (Pharyngula:Prim-15, RNA in situ); (Segmentation:20-25 somites, RNA in situ); 3 more
- bmpr2b: (Cleavage:16-cell, RT-PCR) PMID:18222420; (Blastula:1k-cell, RT-PCR) PMID:18222420; 34 more
- dchs1a: (Blastula:Sphere, RT-PCR) PMID:26160902; (Gastrula:Shield, RT-PCR) PMID:26160902; 4 more
- mad2l2: (Cleavage:16-cell, RNA in situ); (Zygote:1-cell, RNA in situ); 32 more
- her15.1: (Hatching:Long-pec, RT-PCR) PMID:21060795; (Hatching:Long-pec, RT-PCR) PMID:26429889; 4 more
- cmasa: (Segmentation:14-19 somites, RNA in situ); (Segmentation:20-25 somites, RNA in situ); 6 more
- ccn2a: (Pharyngula:Prim-5, RT-PCR) PMID:36458546; (Pharyngula:Prim-5, RT-PCR) PMID:41629640; 16 more
- elp4: (Blastula:1k-cell, RNA in situ); (Blastula:128-cell, RNA in situ); 32 more
- cald1b (caldesmon 1b): (Larval:Protruding-mouth, western) PMID:18980955; (Larval:Day 4, RT-PCR) PMID:37262948
- mir140: (Blastula:128-cell, RT-PCR) PMID:18264099; (Blastula:Oblong, RT-PCR) PMID:18264099; 28 more
- inha: (Pharyngula:Prim-25, RT-PCR) PMID:29581525
- mtmr12: (Gastrula:Shield, RT-PCR) PMID:23818870; (Gastrula:Shield, RNA in situ); 69 more
- ldb2b: (Segmentation:14-19 somites, RNA in situ); (Segmentation:26+ somites, RNA in situ); 32 more
- tagln3b: (Gastrula:Bud, RNA in situ); (Gastrula:Germ-ring, RNA in situ); 4 more
- spaw: (Segmentation:14-19 somites, RNA in situ) PMID:23499657; (Segmentation:10-13 somites, RNA in situ) PMID:12702646; 1 more
- uts2d: (Larval:Days 21-29, RT-PCR) PMID:34655691; (Zygote:1-cell, RT-PCR) PMID:34655691; 10 more
- zgc:110353: (Segmentation:5-9 somites, RNA in situ); (Pharyngula:Prim-15, RNA in situ); 32 more
- spint1a: (Pharyngula:Prim-5, RT-PCR) PMID:17728346
- trip13 (thyroid hormone receptor interactor 13): (Gastrula:90%-epiboly, RNA in situ); (Pharyngula:Prim-25, RNA in situ); 16 more
- atxn7l2b: (Zygote:1-cell, RNA in situ); (Cleavage:2-cell, RNA in situ); 39 more
- gngt2b: (Larval:Day 6, RT-PCR) PMID:19786091; (Blastula:High, RT-PCR) PMID:19786091; 5 more
- rtkn2: (Cleavage:16-cell, RT-PCR) PMID:17703193; (Blastula:30%-epiboly, RT-PCR) PMID:17703193
- smoc2: (Larval:Protruding-mouth, RT-PCR) PMID:39763071; (Segmentation:14-19 somites, RT-PCR) PMID:25044883; 12 more
- rps14: (Hatching:Long-pec, RNA in situ) PMID:27216296; (Pharyngula:Prim-5, RNA in situ) PMID:27216296
- ankmy2a: (Blastula:Sphere, RNA in situ) PMID:25077969; (Gastrula:Bud, RNA in situ) PMID:25077969; 3 more
- klf5a: (Pharyngula:Prim-5, RNA in situ) PMID:22609551
- eipr1: (Blastula:256-cell, RNA in situ); (Blastula:1k-cell, RNA in situ); 32 more
- cib2: (Cleavage:4-cell, RT-PCR) PMID:23023331; (Gastrula:Shield, RT-PCR) PMID:23023331; 35 more
- tsr3 (TSR3 ribosome maturation factor): (Blastula:High, RNA in situ); (Blastula:1k-cell, RNA in situ); 32 more
- fggy: (Cleavage:2-cell, RNA in situ); (Blastula:High, RNA in situ); 32 more
- grik2: (Larval:Days 14-20, RT-PCR) PMID:18252192; (Larval:Day 4, RT-PCR) PMID:18252192; 11 more
- adgrf6: (Larval:Day 6, RT-PCR) PMID:25715737; (Blastula:High, RT-PCR) PMID:25715737; 37 more
- cnot1: (Hatching:Pec-fin, RT-PCR) PMID:35457018; (Hatching:Pec-fin, RNA-seq) PMID:35457018
- acox1: (Cleavage:32-cell, RNA in situ); (Zygote:1-cell, RNA in situ); 39 more
- pcsk9: (Segmentation:5-9 somites, RNA in situ) PMID:16893422; (Hatching:Long-pec, RT-PCR) PMID:40788992; 22 more
- kars1: (Pharyngula:Prim-25, RNA in situ); (Blastula:30%-epiboly, RNA in situ); 42 more
- pbx4: (Pharyngula:Prim-15, RNA in situ); (Cleavage:2-cell, RNA in situ); 37 more
- vdrb: (Segmentation:20-25 somites, RT-PCR) PMID:23029160; (Cleavage:64-cell, RT-PCR) PMID:23029160; 40 more
- csnk1a1: (Cleavage:32-cell, RNA in situ); (Pharyngula:Prim-25, RNA in situ); 65 more
- fabp2: (Larval:Protruding-mouth, RT-PCR) PMID:39763071; (Larval:Protruding-mouth, RT-PCR) PMID:15967793; 10 more
- ugt1b2: (Larval:Protruding-mouth, RT-PCR) PMID:40429749; (Adult, RT-PCR) PMID:24728488
- srsf2b: (Zygote:1-cell, RNA in situ); (Gastrula:Germ-ring, RNA in situ); 32 more
- odf3l2a: (Gastrula:75%-epiboly, RNA in situ); (Gastrula:90%-epiboly, RNA in situ); 32 more
- rac3a: (Pharyngula:Prim-25, RT-PCR) PMID:22992407; (Larval:Protruding-mouth, RT-PCR) PMID:22992407; 6 more
- plcb3: (Pharyngula:Prim-5, RT-PCR) PMID:17239364; (Larval:Day 5, RT-PCR) PMID:39347412
- aanat2: (Larval:Day 4, RT-PCR) PMID:39493976; (Larval:Day 6, RT-PCR) PMID:35233929; 3 more
- trpv6: (Segmentation:10-13 somites, RT-PCR) PMID:23029160; (Gastrula:90%-epiboly, RT-PCR) PMID:23029160; 60 more
- itchb: (Gastrula:Shield, RT-PCR) PMID:25369329; (Pharyngula:Prim-5, RNA in situ) PMID:25159144; 6 more
- inpp5e: (Gastrula:50%-epiboly, RNA in situ); (Pharyngula:Prim-25, RNA in situ); 33 more
- mavs: (Larval:Day 5, RT-PCR) PMID:20045026; (Larval:Day 6, western) PMID:26179906; 1 more
- kmt2a: (Gastrula:75%-epiboly, RT-PCR) PMID:21155757; (Gastrula:50%-epiboly, RNA in situ) PMID:25284327; 35 more
- apobb.1: (Pharyngula:Prim-15, RT-PCR) PMID:24112639; (Hatching:Long-pec, RT-PCR) PMID:34236046; 3 more
- sema5a: (Pharyngula:Prim-5, RT-PCR) PMID:19059233; (Pharyngula:Prim-25, RT-PCR) PMID:19059233; 11 more
- gyg1a: (Cleavage:16-cell, RT-PCR) PMID:17703193; (Blastula:Dome, RT-PCR) PMID:17703193; 1 more
- slc4a4b (solute carrier family 4 member 4b): (Larval:Protruding-mouth, RT-PCR) PMID:21123736; (Larval:Day 5, RT-PCR) PMID:21123736; 2 more
- ppp1caa: (Cleavage:16-cell, RNA in situ); (Cleavage:4-cell, RNA in situ); 37 more
- supv3l1: (Larval:Day 5, RT-PCR) PMID:22908272
- pmpcb (peptidase, mitochondrial processing subunit beta): (Pharyngula:High-pec, RNA in situ); (Blastula:High, RNA in situ); 32 more
- strada: (Larval:Day 4, RT-PCR) PMID:34083748; (Gastrula:Shield, RT-PCR) PMID:34083748; 10 more
- mnx2b: (Pharyngula:Prim-5, RT-PCR) PMID:28894416; (Hatching:Long-pec, RT-PCR) PMID:28894416; 2 more
- clcn1b (chloride voltage-gated channel 1b): (Hatching:Long-pec, RT-PCR) PMID:21303839
- med14: (Segmentation:5-9 somites, RNA in situ) PMID:25772472; (Cleavage:2-cell, RNA in situ) PMID:25772472
- fbrsl1: (Pharyngula:Prim-15, RT-PCR) PMID:28626003; (Pharyngula:Prim-25, RT-PCR) PMID:28626003; 16 more
- kcnh4a: (Larval:Day 6, RT-PCR) PMID:26426478
- vil1: (Larval:Days 7-13, RT-PCR) PMID:29980668; (Larval:Day 6, RT-PCR) PMID:29980668
- kcnj2a: (Larval:Protruding-mouth, RT-PCR) PMID:26903377; (Segmentation:5-9 somites, RNA in situ) PMID:34558132
- f11r.2: (Pharyngula:Prim-5, RT-PCR) PMID:22815827; (Gastrula:Shield, RNA in situ) PMID:22815827
- cxcl11.8: (Blastula:1k-cell, RT-PCR) PMID:18778789; (Segmentation:26+ somites, RT-PCR) PMID:18778789; 32 more
- klhl36: (Blastula:High, RNA in situ); (Blastula:256-cell, RNA in situ); 32 more
- gb:am422123: (Blastula:128-cell, RT-PCR) PMID:17490614; (Blastula:Sphere, RT-PCR) PMID:17490614
- kmt5ab: (Cleavage:8-cell, RNA in situ) PMID:18231586; (Blastula:256-cell, RNA in situ) PMID:18231586; 11 more
- tgfbr3: (Hatching:Long-pec, western) PMID:26174808; (Larval:Protruding-mouth, western) PMID:26174808; 7 more
- neurod1: (Larval:Protruding-mouth, RT-PCR) PMID:33199730; (Larval:Protruding-mouth, RT-PCR) PMID:34172899; 11 more
- pde6c: (Larval:Days 7-13, RT-PCR) PMID:28378834; (Larval:Protruding-mouth, RT-PCR) PMID:40429749; 3 more
- ptprk: (Gastrula:Shield, RT-PCR) PMID:30185827
- inhbb: (Blastula:1k-cell, RT-PCR) PMID:18652819; (Gastrula:Shield, RT-PCR) PMID:18652819
- gstk1: (Pharyngula:Prim-5, RNA in situ); (Blastula:128-cell, RNA in situ); 32 more
- dnah10: (Segmentation:5-9 somites, RNA in situ) PMID:29843777; (Segmentation:10-13 somites, RNA in situ) PMID:29843777
- npffr1l1: (Gastrula:Bud, RT-PCR) PMID:20226824; (Hatching:Pec-fin, RT-PCR) PMID:20226824; 30 more
- kctd15a: (Larval:Day 5, RT-PCR) PMID:29216270; (Hatching:Long-pec, RT-PCR) PMID:29216270; 2 more
- zgc:113984: (Segmentation:5-9 somites, RNA in situ); (Cleavage:8-cell, RNA in situ); 32 more
- rxfp3: (Gastrula:Bud, RT-PCR) PMID:25384467; (Blastula:30%-epiboly, RT-PCR) PMID:25384467; 33 more
- prdm1c: (Segmentation:26+ somites, RNA in situ) PMID:18231586; (Segmentation:14-19 somites, RNA in situ) PMID:18231586; 1 more
- p4ha1a: (Larval:Protruding-mouth, RT-PCR) PMID:20952382
- mtnr1ba: (Larval:Protruding-mouth, RT-PCR) PMID:26963759; (Larval:Day 5, RT-PCR) PMID:26963759; 1 more
- nlrb6: (Pharyngula:Prim-15, RT-PCR) PMID:24858030; (Blastula:30%-epiboly, RT-PCR) PMID:24858030; 8 more
- cbx4: (Larval:Day 5, RT-PCR) PMID:32230868; (Larval:Day 4, RT-PCR) PMID:32230868; 10 more
- snrka: (Pharyngula:High-pec, RNA in situ); (Gastrula:Germ-ring, RNA in situ); 32 more
- prmt1: (Blastula:Oblong, western) PMID:21214862; (Hatching:Pec-fin, western) PMID:21214862; 72 more
- eif2b2: (Larval:Day 5, RT-PCR) PMID:33300869; (Hatching:Long-pec, RT-PCR) PMID:33300869; 8 more
- lmx1bb: (Larval:Protruding-mouth, RT-PCR) PMID:36659918; (Pharyngula:Prim-15, RT-PCR) PMID:21555593
- sigirr: (Larval:Protruding-mouth, RT-PCR) PMID:27206770; (Pharyngula:Prim-15, RNA in situ); 8 more
- klhdc8a: (Larval:Day 5, RNA-seq) PMID:40649845
- trpc5b (transient receptor potential cation channel, subfamily C, member 5b): (Adult, RT-PCR) PMID:23943873
- tram1: (Blastula:Dome, RT-PCR) PMID:17703193; (Adult, RT-PCR) PMID:21642002; 2 more
- tcf25: (Segmentation:14-19 somites, RNA in situ); (Pharyngula:Prim-25, RNA in situ); 32 more
- mcfd2: (Segmentation:10-13 somites, RNA in situ); (Cleavage:64-cell, RNA in situ); 32 more
- eif5a: (Gastrula:75%-epiboly, RT-PCR) PMID:16889661
- dpf2: (Blastula:Oblong, RNA in situ); (Blastula:Dome, RNA in situ); 32 more
- ints11: (Larval:Protruding-mouth, RT-PCR) PMID:30622326; (Blastula:30%-epiboly, RT-PCR) PMID:19605500
- pus1: (Hatching:Pec-fin, RNA in situ); (Blastula:High, RNA in situ); 36 more
- crygs3: (Gastrula:90%-epiboly, RNA in situ); (Zygote:1-cell, RNA in situ); 32 more
- heatr3: (Blastula:512-cell, RNA in situ); (Blastula:128-cell, RNA in situ); 32 more
- tmsb: (Segmentation:20-25 somites, RNA in situ) PMID:24732964; (Pharyngula:Prim-15, RNA in situ) PMID:24732964; 1 more
- rbm12ba: (Cleavage:8-cell, RNA in situ); (Gastrula:Shield, RNA in situ); 32 more
- zgc:110286: (Zygote:1-cell, RNA in situ); (Blastula:Sphere, RNA in situ); 32 more
- ngfa: (Larval:Day 4, RT-PCR) PMID:26076409
- paqr8: (Blastula:Dome, RNA in situ); (Cleavage:8-cell, RNA in situ); 32 more
- esrp1: (Blastula:Sphere, RNA-seq) PMID:33234718; (Segmentation:14-19 somites, RNA in situ) PMID:29180615; 4 more
- ovol1a: (Segmentation:14-19 somites, RT-PCR) PMID:20463035; (Hatching:Long-pec, RT-PCR) PMID:27754889
- sc:d190: (Cleavage:32-cell, RNA in situ); (Blastula:30%-epiboly, RNA in situ); 32 more
- dlb: (Pharyngula:Prim-5, RT-PCR) PMID:16999953; (Pharyngula:Prim-15, RNA-seq) PMID:33230303; 1 more
- nlrp3l: (Pharyngula:Prim-5, RT-PCR) PMID:32810442; (Pharyngula:Prim-25, RT-PCR) PMID:32810442; 1 more
- pcxb: (Larval:Day 5, RT-PCR) PMID:21538441
- adgre5b.1: (Pharyngula:High-pec, RT-PCR) PMID:25715737; (Larval:Day 6, RT-PCR) PMID:25715737; 23 more
- ppp1r11: (Pharyngula:Prim-5, RNA in situ); (Blastula:1k-cell, RNA in situ); 32 more
- coro1a: (Blastula:1k-cell, RT-PCR) PMID:22566537; (Segmentation:1-4 somites, RT-PCR) PMID:22566537; 28 more
- pepd: (Gastrula:Shield, RNA in situ); (Hatching:Long-pec, RNA in situ); 35 more
- dysf: (Hatching:Long-pec, RT-PCR) PMID:30516436; (Hatching:Long-pec, RT-PCR) PMID:21893049; 14 more
- tfe3b: (Larval:Protruding-mouth, RT-PCR) PMID:36843607; (Larval:Protruding-mouth, RT-PCR) PMID:21932325; 2 more
- mapk8a: (Hatching:Long-pec, RT-PCR) PMID:23714367; (Hatching:Long-pec, RT-PCR) PMID:32421721; 9 more
- ei24: (Blastula:256-cell, RNA in situ); (Zygote:1-cell, RNA in situ); 32 more
- abhd17aa: (Cleavage:16-cell, RNA in situ); (Cleavage:8-cell, RNA in situ); 32 more
- tulp1b: (Larval:Protruding-mouth, RT-PCR) PMID:34172899; (Zygote:1-cell, RNA in situ) PMID:36396940; 2 more
- kif22: (Pharyngula:Prim-15, RT-PCR) PMID:22566537; (Pharyngula:Prim-5, RT-PCR) PMID:22566537; 24 more
- fgf20b: (Pharyngula:Prim-15, RT-PCR) PMID:21621510; (Larval:Day 5, RT-PCR) PMID:21621510; 9 more
- synpo2la: (Hatching:Pec-fin, RT-PCR) PMID:20215401; (Larval:Protruding-mouth, RT-PCR) PMID:20215401; 8 more
- lbh: (Pharyngula:Prim-5, western) PMID:25999792; (Zygote:1-cell, western) PMID:25999792; 15 more
- rnf113a: (Cleavage:2-cell, RNA in situ); (Gastrula:Bud, RNA in situ); 32 more
- fbxw7: (Pharyngula:Prim-5, western) PMID:22848434; (Segmentation:20-25 somites, RT-PCR) PMID:25869932; 33 more
- crtap: (Adult, RT-PCR) PMID:33061816
- vtg1: (Hatching:Pec-fin, RT-PCR) PMID:17022415; (Pharyngula:High-pec, RT-PCR) PMID:17022415; 20 more
- col10a1a: (Pharyngula:High-pec, RT-PCR) PMID:17033725; (Larval:Day 6, RT-PCR) PMID:40784650; 28 more
- sbf1: (Pharyngula:Prim-5, RNA in situ); (Gastrula:50%-epiboly, RNA in situ); 33 more
- il12ba: (Cleavage:2-cell, RT-PCR); (Pharyngula:Prim-5, RT-PCR); 2 more
- zgc:171474: (Hatching:Long-pec, RT-PCR) PMID:31307377
- tbx5b: (Pharyngula:Prim-15, RT-PCR) PMID:23441045; (Pharyngula:Prim-25, RT-PCR) PMID:23441045; 2 more
- gemin4: (Larval:Protruding-mouth, RT-PCR) PMID:32218991; (Larval:Day 5, RT-PCR) PMID:32218991; 4 more
- slc2a5: (Segmentation:14-19 somites, RT-PCR) PMID:19458281; (Adult, RT-PCR) PMID:26903647; 63 more
- ncam2b (neural cell adhesion molecule 2b): (Gastrula:Germ-ring, RNA in situ); (Gastrula:Shield, RNA in situ); 8 more
- pank1a: (Larval:Day 5, RT-PCR) PMID:36361705
- dspb: (Gastrula:50%-epiboly, RNA in situ) PMID:29522173; (Blastula:1k-cell, RNA in situ) PMID:29522173
- dhrs13b.2: (Hatching:Pec-fin, RNA in situ); (Cleavage:2-cell, RNA in situ); 33 more
- cnrip1a: (Segmentation:5-9 somites, RNA in situ) PMID:28687732; (Segmentation:14-19 somites, RNA in situ) PMID:28687732
- asic1c: (Adult, RT-PCR) PMID:23943873
- cdc6: (Pharyngula:Prim-5, western) PMID:28985365; (Segmentation:14-19 somites, western) PMID:28985365; 10 more
- aldh16a1: (Segmentation:1-4 somites, RNA in situ) PMID:20927131
- ipo7: (Blastula:Dome, RNA in situ); (Pharyngula:High-pec, RNA in situ); 32 more
- crp2: (Segmentation:1-4 somites, RNA in situ); (Segmentation:26+ somites, RNA in situ); 32 more
- apom: (Larval:Protruding-mouth, RT-PCR) PMID:16631158; (Adult, RT-PCR) PMID:16631158
- rpe65c: (Larval:Day 4, RT-PCR) PMID:27418134
- chst3b: (Hatching:Long-pec, RNA in situ) PMID:25793894; (Segmentation:1-4 somites, RNA in situ) PMID:25793894; 1 more
- gjd1a: (Larval:Day 5, RT-PCR) PMID:27402207
- rpe65a: (Larval:Day 5, RT-PCR) PMID:36934645; (Larval:Day 5, RT-PCR) PMID:37141637; 3 more
- angpt2a: (Larval:Protruding-mouth, RT-PCR) PMID:38235293
- cnbpa: (Gastrula:Shield, RNA in situ); (Gastrula:Germ-ring, RNA in situ); 21 more
- tlr19.1: (Adult, RT-PCR) PMID:14687934
- igf1: (Blastula:Oblong, RT-PCR) PMID:11956169; (Blastula:Oblong, RT-PCR) PMID:24929032; 158 more
- lbx2: (Larval:Day 5, RT-PCR) PMID:41440000
- tm9sf4: (Cleavage:16-cell, RT-PCR) PMID:20820770; (Cleavage:64-cell, RT-PCR) PMID:20820770; 32 more
- im:7157867: (Gastrula:90%-epiboly, RNA in situ); (Gastrula:75%-epiboly, RNA in situ); 6 more
- atoh1b: (Hatching:Long-pec, RT-PCR) PMID:27754889
- epc1a: (Pharyngula:Prim-15, RT-PCR) PMID:30174136
- hmga2 (high mobility group AT-hook 2): (Hatching:Long-pec, RT-PCR) PMID:34547256; (Larval:Protruding-mouth, RT-PCR) PMID:34547256; 7 more
- panx1b (pannexin 1b): (Larval:Day 6, RT-PCR) PMID:34769181; (Larval:Day 6, RT-PCR) PMID:32533080
- casp6b.2 (caspase 6b.2, apoptosis-related cysteine peptidase): (Cleavage:16-cell, RT-PCR) PMID:29791492; (Pharyngula:Prim-5, RT-PCR) PMID:29791492; 19 more
- gjb8: (Segmentation:5-9 somites, RT-PCR) PMID:24811980; (Segmentation:14-19 somites, RT-PCR) PMID:24811980; 14 more
- letm1: (Larval:Day 6, western) PMID:35697381; (Hatching:Long-pec, RNA in situ); 33 more
- olfm1b: (Segmentation:26+ somites, RT-PCR) PMID:17681890; (Pharyngula:Prim-5, RT-PCR) PMID:17681890; 4 more
- spire2: (Segmentation:20-25 somites, RNA in situ); (Cleavage:4-cell, RNA in situ); 32 more
- smim19 (small integral membrane protein 19): (Pharyngula:Prim-25, RNA in situ); (Blastula:High, RNA in situ); 32 more
- dpt: (Larval:Days 7-13, RT-PCR) PMID:23266816; (Blastula:High, RT-PCR) PMID:23266816; 40 more
- sdhaf1: (Segmentation:20-25 somites, RNA in situ); (Pharyngula:High-pec, RNA in situ); 32 more
- gfpt1: (Larval:Day 4, western) PMID:28644127; (Cleavage:4-cell, RT-PCR) PMID:17542649; 1 more
- vwa2: (Pharyngula:Prim-15, western) PMID:24232570; (Larval:Protruding-mouth, RT-PCR) PMID:19861176; 14 more
- rdh10b: (Blastula:Sphere, RT-PCR) PMID:17490614; (Hatching:Long-pec, RT-PCR) PMID:38699158; 1 more
- ebf3a: (Segmentation:14-19 somites, RT-PCR) PMID:26095893; (Pharyngula:Prim-25, RT-PCR) PMID:26095893; 9 more
- sb:eu539: (Hatching:Long-pec, RNA in situ); (Blastula:Sphere, RNA in situ); 32 more
- cyp11a1.2: (Pharyngula:High-pec, RT-PCR) PMID:23671259; (Hatching:Long-pec, RT-PCR) PMID:23671259; 6 more
- sec22ba: (Larval:Day 5, RT-PCR) PMID:37718532
- glrx3: (Zygote:1-cell, RNA in situ); (Segmentation:10-13 somites, RNA in situ); 32 more
- lnc-kalrna: (Segmentation:20-25 somites, RT-PCR) PMID:28442991; (Gastrula:90%-epiboly, RT-PCR) PMID:28442991; 46 more
- snx9a: (Blastula:High, RNA in situ); (Segmentation:5-9 somites, RNA in situ); 32 more
- tmigd1: (Pharyngula:Prim-25, RNA in situ); (Segmentation:14-19 somites, RNA in situ); 32 more
- nid2a: (Larval:Day 4, RT-PCR) PMID:28871129; (Hatching:Long-pec, RT-PCR) PMID:29169924; 1 more
- igfbp1a: (Larval:Day 5, RT-PCR) PMID:40790300; (Larval:Day 5, RT-PCR) PMID:18769480; 46 more
- lipea: (Larval:Days 14-20, RT-PCR) PMID:29448196
- cryba1b: (Pharyngula:Prim-15, RT-PCR) PMID:32170011
- abcc12: (Blastula:Sphere, RT-PCR) PMID:33771553; (Larval:Day 4, RT-PCR) PMID:33771553; 8 more
- tnpo1: (Pharyngula:Prim-5, RT-PCR) PMID:28777795
- folr: (Blastula:30%-epiboly, RNA in situ) PMID:28826993; (Pharyngula:Prim-5, RT-PCR) PMID:38324257; 21 more
- phf5a: (Hatching:Long-pec, RNA-seq) PMID:35377459
- myh11a: (Larval:Protruding-mouth, RT-PCR) PMID:39763071; (Larval:Days 7-13, RT-PCR) PMID:39143337
- hprt1: (Gastrula:Bud, RT-PCR) PMID:17492136; (Gastrula:Shield, RT-PCR) PMID:17492136; 22 more
- rtn1b: (Segmentation:20-25 somites, RT-PCR) PMID:15858203; (Blastula:Oblong, RT-PCR) PMID:15858203; 26 more
- s100s (S100 calcium binding protein S): (Gastrula:Bud, RT-PCR) PMID:31546038; (Pharyngula:Prim-5, RT-PCR) PMID:31582816; 6 more
- nell3: (Larval:Day 4, RT-PCR) PMID:35691514
- chac1: (Zygote:1-cell, RNA in situ) PMID:31189567; (Larval:Protruding-mouth, RT-PCR) PMID:42258504; 3 more
- epha4b: (Segmentation:14-19 somites, cDNA clone) PMID:8149909; (Segmentation:10-13 somites, cDNA clone) PMID:8149909; 5 more
